Organism: Homo sapiens
Source: Enrichr library Rare Diseases GeneRIF Gene Lists
Set type: genes associated with a disease
Resource: https://www.ncbi.nlm.nih.gov/gene/about-generif

Genes (94):
LGI4, NEB, GDF6, ERCC6, MYH1, CNTNAP1, CHST14, MTM1, MYBPC1, TTN, PMP22, FBN2, GBE1, ZBTB42, IBA57, TMEM70, GLE1, SYNE1, MAGEL2, CHKB, TUBB2B, SEMA3A, PIGA, TNNT3, MYH3,
CREBBP, RYR1, MYOD1, KLHL3, COL1A1, ACTB, NALCN, ERLIN2, UBA1, ERGIC1, CHRND, SDC2, BICD2, WNK1, FKBP10, ADAM22, SCN4A, PI4KA, TNNI2, TRPV4, CHRNB1, GFM2, ADGRG6, ALDOA, SLC18A3,
PDHA1, PIP5K1C, ERBB3, UNC80, ZC4H2, UNC50, PIEZO2, TGFB3, ADCY6, ECEL1, CCN6, PLOD3, UNC79, VPS33B, COL6A3, KLHL40, MYH8, PLOD2, DHCR24, STRA6, COL4A1, DYNC1H1, BRAF, ERCC5, CHRNG,
SLC5A7, ACTG1, KAT6B, ZMPSTE24, GLDN, MYH2, MUSK, RAPSN, VIPAS39, SLC6A9, MYBPC3, TBX15, LITAF, TPM2, TGFBR2, SLC35A3, CHRNA1, TUBB2A, LMNA

Gene set: Multiple congenital contractures
